Organism: Schizosaccharomyces pombe
Source: PomBase single-locus phenotype annotations (part 2 of 2)

Genes whose perturbation gives this phenotype, continued:
- qcr9 (ubiquinol--cytochrome-c reductase subunit 9): qcr9delta (deletion, cell growth assay) PMID:37787768
- rad16: rad16delta (deletion, cell growth assay) PMID:37787768
- rad25: rad25delta (deletion, cell growth assay) PMID:37787768
- rad57: rad57delta (deletion, cell growth assay) PMID:37787768
- rax2: rax2delta (deletion, cell growth assay) PMID:37787768
- rbm17: rbm17delta (deletion, cell growth assay) PMID:37787768
- rcf1: rcf1delta (deletion, cell growth assay) PMID:37787768
- rdl2: rdl2delta (deletion, cell growth assay) PMID:37787768
- rds1: rds1delta (deletion, cell growth assay) PMID:37787768
- reb1: reb1delta (deletion, cell growth assay) PMID:37787768
- rei1: rei1delta (deletion, cell growth assay) PMID:37787768
- rev1: rev1delta (deletion, cell growth assay) PMID:37787768
- rex3: rex3delta (deletion, cell growth assay) PMID:37787768
- rga10: rga10delta (deletion, cell growth assay) PMID:37787768
- rga2: rga2delta (deletion, cell growth assay) PMID:37787768
- rho4: rho4delta (deletion, cell growth assay) PMID:37787768
- rhp42: rhp42delta (deletion, cell growth assay) PMID:37787768
- rhp6: rhp6delta (deletion, cell growth assay) PMID:37787768
- rit1: rit1delta (deletion, cell growth assay) PMID:37787768
- rmr1: rmr1delta (deletion, cell growth assay) PMID:37787768
- rnf10 (ubiquitin-protein ligase E3): rnf10delta (deletion, cell growth assay) PMID:37787768
- rnh1: rnh1delta (deletion, cell growth assay) PMID:37787768
- rnp24: rnp24delta (deletion, cell growth assay) PMID:37787768
- rox3: rox3delta (deletion, cell growth assay) PMID:37787768
- rpa12: rpa12delta (deletion, cell growth assay) PMID:37787768
- rpa34: rpa34delta (deletion, cell growth assay) PMID:37787768
- rpl15: rpl15delta (deletion, cell growth assay) PMID:37787768
- rpl1502: rpl1502delta (deletion, cell growth assay) PMID:37787768
- rpl1701: rpl1701delta (deletion, cell growth assay) PMID:37787768
- rpl1702: rpl1702delta (deletion, cell growth assay) PMID:37787768
- rpl1801: rpl1801delta (deletion, cell growth assay) PMID:37787768
- rpl2002: rpl2002delta (deletion, cell growth assay) PMID:37787768
- rpl2301: rpl2301delta (deletion, cell growth assay) PMID:37787768
- rpl2402: rpl2402delta (deletion, cell growth assay) PMID:37787768
- rpl26: rpl26delta (deletion, cell growth assay) PMID:37787768
- rpl2802: rpl2802delta (deletion, cell growth assay) PMID:37787768
- rpl302: rpl302delta (deletion, cell growth assay) PMID:37787768
- rpl3402: rpl3402delta (deletion, cell growth assay) PMID:37787768
- rpl3602: rpl3602delta (deletion, cell growth assay) PMID:37787768
- rpl3702: rpl3702delta (deletion, cell growth assay) PMID:37787768
- rpl3802: rpl3802delta (deletion, cell growth assay) PMID:37787768
- rpl39: rpl39delta (deletion, cell growth assay) PMID:37787768
- rpl4102: rpl4102delta (deletion, cell growth assay) PMID:37787768
- rpl44: rpl44delta (deletion, cell growth assay) PMID:37787768
- rpl6: rpl6delta (deletion, cell growth assay) PMID:37787768
- rpl702: rpl702delta (deletion, cell growth assay) PMID:37787768
- rpn501: rpn501delta (deletion, cell growth assay) PMID:37787768
- rps001: rps001delta (deletion, cell growth assay) PMID:37787768
- rps101: rps101delta (deletion, cell growth assay) PMID:37787768
- rps1102: rps1102delta (deletion, cell growth assay) PMID:37787768
- rps1201: rps1201delta (deletion, cell growth assay) PMID:37787768
- rps1202: rps1202delta (deletion, cell growth assay) PMID:37787768
- rps1402: rps1402delta (deletion, cell growth assay) PMID:37787768
- rps1502: rps1502delta (deletion, cell growth assay) PMID:37787768
- rps1701: rps1701delta (deletion, cell growth assay) PMID:37787768
- rps1902: rps1902delta (deletion, cell growth assay) PMID:37787768
- rps2202: rps2202delta (deletion, cell growth assay) PMID:37787768
- rps2401: rps2401delta (deletion, cell growth assay) PMID:37787768
- rps2601: rps2601delta (deletion, cell growth assay) PMID:37787768
- rps402: rps402delta (deletion, cell growth assay) PMID:37787768
- rps502: rps502delta (deletion, cell growth assay) PMID:37787768
- rps602: rps602delta (deletion, cell growth assay) PMID:37787768
- rps801 (40S ribosomal protein eS8): rps801delta (deletion, cell growth assay) PMID:37787768
- rps802: rps802delta (deletion, cell growth assay) PMID:37787768
- rps901: rps901delta (deletion, cell growth assay) PMID:37787768
- rpt6: rpt6delta (deletion, cell growth assay) PMID:37787768
- rqh1: rqh1delta (deletion, cell growth assay) PMID:37787768
- rqt2: rqt2delta (deletion, cell growth assay) PMID:37787768
- rrf1: rrf1delta (deletion, cell growth assay) PMID:34984977
- rsn1: rsn1delta (deletion, cell growth assay) PMID:37787768
- rsv2: rsv2delta (deletion, cell growth assay) PMID:34984977
- rud3: rud3delta (deletion, cell growth assay) PMID:37787768
- saf1: saf1delta (deletion, cell growth assay) PMID:37787768
- sck1: sck1delta (deletion, cell growth assay) PMID:37787768
- sdd3: sdd3delta (deletion, cell growth assay) PMID:37787768
- sdg1: sdg1delta (deletion, cell growth assay) PMID:37787768
- sdh3 (succinate dehydrogenase cytochrome B subunit): sdh3delta (deletion, cell growth assay) PMID:37787768
- sds21: sds21delta (deletion, cell growth assay) PMID:37787768
- sds23: sds23delta (deletion, cell growth assay) PMID:37787768
- sec2302: sec2302delta (deletion, cell growth assay) PMID:37787768
- sec73 (guanyl-nucleotide exchange factor Sec73): sec73delta (deletion, cell growth assay) PMID:37787768
- set1: set1delta (deletion, cell growth assay) PMID:37787768
- sgf29: sgf29delta (deletion, cell growth assay) PMID:37787768
- sgp1: sgp1delta (deletion, cell growth assay) PMID:37787768
- she9: she9delta (deletion, cell growth assay) PMID:37787768
- sin1: sin1delta (deletion, cell growth assay) PMID:37787768
- sla1: sla1delta (deletion, cell growth assay) PMID:37787768
- slm9: slm9delta (deletion, cell growth assay) PMID:37787768
- snf30: snf30delta (deletion, cell growth assay) PMID:37787768
- snx12: snx12delta (deletion, cell growth assay) PMID:37787768
- sod2: sod2delta (deletion, cell growth assay) PMID:37787768
- sol1: sol1delta (deletion, cell growth assay) PMID:37787768
- spd1: spd1delta (deletion, cell growth assay) PMID:37787768
- spf31: spf31delta (deletion, cell growth assay) PMID:37787768
- spo7: spo7delta (deletion, cell growth assay) PMID:37787768
- SPOM_SPAC1039.01: SPAC1039.01delta (deletion, cell growth assay) PMID:37787768
- SPOM_SPAC1039.07C: SPAC1039.07cdelta (deletion, cell growth assay) PMID:37787768
- SPOM_SPAC1071.09C: djc9delta (deletion, cell growth assay) PMID:37787768
- SPOM_SPAC11D3.06 (MatE family transporter): SPAC11D3.06delta (deletion, cell growth assay) PMID:37787768
- SPOM_SPAC12B10.01C (ubiquitin-protein ligase E3): hul6delta (deletion, cell growth assay) PMID:37787768
- SPOM_SPAC15E1.02C: SPAC15E1.02cdelta (deletion, cell growth assay) PMID:37787768
- SPOM_SPAC16E8.13: SPAC16E8.13delta (deletion, cell growth assay) PMID:37787768
- SPOM_SPAC16E8.17C: sca1delta (deletion, cell growth assay) PMID:37787768
- SPOM_SPAC18B11.11 (GTPase-activating protein): SPAC18B11.11delta (deletion, cell growth assay) PMID:37787768
- SPOM_SPAC1B3.01C: SPAC1B3.01cdelta (deletion, cell growth assay) PMID:37787768
- SPOM_SPAC1F5.03C: SPAC1F5.03cdelta (deletion, cell growth assay) PMID:37787768
- SPOM_SPAC1F8.08 (uncharacterized protein): SPAC1F8.08delta (deletion, cell growth assay) PMID:37787768
- SPOM_SPAC23G3.05C: rax1delta (deletion, cell growth assay) PMID:37787768
- SPOM_SPAC25B8.10: SPAC25B8.10delta (deletion, cell growth assay) PMID:37787768
- SPOM_SPAC26A3.11: SPAC26A3.11delta (deletion, cell growth assay) PMID:37787768
- SPOM_SPAC26F1.08C: SPAC26F1.08cdelta (deletion, cell growth assay) PMID:37787768
- SPOM_SPAC2C4.09: SPAC2C4.09delta (deletion, cell growth assay) PMID:37787768
- SPOM_SPAC2E12.03C: SPAC2E12.03cdelta (deletion, cell growth assay) PMID:37787768
- SPOM_SPAC2F3.16: SPAC2F3.16delta (deletion, cell growth assay) PMID:37787768
- SPOM_SPAC2F3.18C: SPAC2F3.18cdelta (deletion, cell growth assay) PMID:34984977
- SPOM_SPAC343.20: SPAC343.20delta (deletion, cell growth assay) PMID:37787768
- SPOM_SPAC3C7.04: SPAC3C7.04delta (deletion, cell growth assay) PMID:37787768
- SPOM_SPAC3H1.06C: SPAC3H1.06cdelta (deletion, cell growth assay) PMID:37787768
- SPOM_SPAC4F10.16C: SPAC4F10.16cdelta (deletion, cell growth assay) PMID:37787768
- SPOM_SPAC4H3.04C: SPAC4H3.04cdelta (deletion, cell growth assay) PMID:37787768
- SPOM_SPAC5H10.07: SPAC5H10.07delta (deletion, cell growth assay) PMID:37787768
- SPOM_SPAC607.02C: SPAC607.02cdelta (deletion, cell growth assay) PMID:37787768
- SPOM_SPAC644.09: SPAC644.09delta (deletion, cell growth assay) PMID:37787768
- SPOM_SPAC683.03: SPAC683.03delta (deletion, cell growth assay) PMID:37787768
- SPOM_SPAC688.03C: SPAC688.03cdelta (deletion, cell growth assay) PMID:37787768
- SPOM_SPAC694.02: SPAC694.02delta (deletion, cell growth assay) PMID:34984977
- SPOM_SPAC6F6.04C: SPAC6F6.04cdelta (deletion, cell growth assay) PMID:37787768
- SPOM_SPAC8C9.04: SPAC8C9.04delta (deletion, cell growth assay) PMID:37787768
- SPOM_SPAC8E11.06: SPAC8E11.06delta (deletion, cell growth assay) PMID:37787768
- SPOM_SPAC9.08C: SPAC9.08cdelta (deletion, cell growth assay) PMID:37787768
- SPOM_SPAC922.04: SPAC922.04delta (deletion, cell growth assay) PMID:37787768
- SPOM_SPAC977.06 (uncharacterized protein): SPAC977.06delta (deletion, cell growth assay) PMID:37787768
- SPOM_SPAP32A8.02: SPAP32A8.02delta (deletion, cell growth assay) PMID:37787768
- SPOM_SPAP8A3.07C: aro3delta (deletion, cell growth assay) PMID:37787768
- SPOM_SPAPB1A10.13: SPAPB1A10.13delta (deletion, cell growth assay) PMID:37787768
- SPOM_SPAPB1A11.03: SPAPB1A11.03delta (deletion, cell growth assay) PMID:37787768
- SPOM_SPAPB24D3.07C: SPAPB24D3.07cdelta (deletion, cell growth assay) PMID:37787768
- SPOM_SPBC1271.05C: SPBC1271.05cdelta (deletion, cell growth assay) PMID:37787768
- SPOM_SPBC13E7.07: SPBC13E7.07delta (deletion, cell growth assay) PMID:37787768
- SPOM_SPBC1685.04: SPBC1685.04delta (deletion, cell growth assay) PMID:37787768
- SPOM_SPBC16E9.20: SPBC16E9.20delta (deletion, cell growth assay) PMID:37787768
- SPOM_SPBC16H5.08C: SPBC16H5.08cdelta (deletion, cell growth assay) PMID:37787768
- SPOM_SPBC1773.12: SPBC1773.12delta (deletion, cell growth assay) PMID:37787768
- SPOM_SPBC17A3.05C: SPBC17A3.05cdelta (deletion, cell growth assay) PMID:37787768
- SPOM_SPBC18E5.09C: SPBC18E5.09cdelta (deletion, cell growth assay) PMID:37787768
- SPOM_SPBC21.03C: SPBC21.03cdelta (deletion, cell growth assay) PMID:34984977
- SPOM_SPBC21B10.15: SPBC21B10.15delta (deletion, cell growth assay) PMID:37787768
- SPOM_SPBC2A9.02: SPBC2A9.02delta (deletion, cell growth assay) PMID:37787768
- SPOM_SPBC30D10.05C: nre1delta (deletion, cell growth assay) PMID:37787768
- SPOM_SPBC31F10.17C: SPBC31F10.17cdelta (deletion, cell growth assay) PMID:37787768
- SPOM_SPBC36.01C (spermidine family transporter): SPBC36.01cdelta (deletion, cell growth assay) PMID:37787768
- SPOM_SPBC530.02: SPBC530.02delta (deletion, cell growth assay) PMID:37787768
- SPOM_SPBC557.05: SPBC557.05delta (deletion, cell growth assay) PMID:37787768
- SPOM_SPBC660.17C: SPBC660.17cdelta (deletion, cell growth assay) PMID:37787768
- SPOM_SPBC725.03 (pyridoxamine 5'-phosphate oxidase): SPBC725.03delta (deletion, cell growth assay) PMID:37787768
- SPOM_SPBC800.14C (uncharacterized protein): SPBC800.14cdelta (deletion, cell growth assay) PMID:37787768
- SPOM_SPBC8D2.18C: sah1delta (deletion, cell growth assay) PMID:37787768
- SPOM_SPBC9B6.11C: SPBC9B6.11cdelta (deletion, cell growth assay) PMID:37787768
- SPOM_SPBCPT2R1.03: SPBCPT2R1.03delta (deletion, cell growth assay) PMID:37787768
- SPOM_SPBP4H10.12: SPBP4H10.12delta (deletion, cell growth assay) PMID:37787768
- SPOM_SPBP4H10.16C (phosphatase activator): SPBP4H10.16cdelta (deletion, cell growth assay) PMID:37787768
- SPOM_SPBPB10D8.04C: ssu1delta (deletion, cell growth assay) PMID:37787768
- SPOM_SPCC1235.18: SPCC1235.18delta (deletion, cell growth assay) PMID:37787768
- SPOM_SPCC126.08C: SPCC126.08cdelta (deletion, cell growth assay) PMID:37787768
- SPOM_SPCC13B11.02C: SPCC13B11.02cdelta (deletion, cell growth assay) PMID:37787768
- SPOM_SPCC1672.11C: SPCC1672.11cdelta (deletion, cell growth assay) PMID:37787768
- SPOM_SPCC16C4.04: pex26delta (deletion, cell growth assay) PMID:37787768
- SPOM_SPCC191.01: SPCC191.01delta (deletion, cell growth assay) PMID:37787768
- SPOM_SPCC24B10.18 (uncharacterized protein): SPCC24B10.18delta (deletion, cell growth assay) PMID:34984977
- SPOM_SPCC4B3.06C (NADPH-dependent FMN reductase): SPCC4B3.06cdelta (deletion, cell growth assay) PMID:37787768
- SPOM_SPCC553.12C: SPCC553.12cdelta (deletion, cell growth assay) PMID:37787768
- SPOM_SPCC622.01C (uncharacterized protein): SPCC622.01cdelta (deletion, cell growth assay) PMID:37787768
- SPOM_SPCC63.06: wdr89delta (deletion, cell growth assay) PMID:37787768
- SPOM_SPCC737.04: SPCC737.04delta (deletion, cell growth assay) PMID:37787768
- SPOM_SPCC794.04C: SPCC794.04cdelta (deletion, cell growth assay) PMID:37787768
- SPOM_SPNCRNA.1073: SPNCRNA.1073+ (wild_type, Overexpression, cell growth assay) PMID:34984977
- SPOM_SPNCRNA.1088: SPNCRNA.1088+ (wild_type, Overexpression, cell growth assay) PMID:34984977
- SPOM_SPNCRNA.1460: SPNCRNA.1460+ (wild_type, Overexpression, cell growth assay) PMID:34984977
- SPOM_SPNCRNA.284: SPNCRNA.284+ (wild_type, Overexpression, cell growth assay) PMID:34984977
- SPOM_SPNCRNA.400: SPNCRNA.400+ (wild_type, Overexpression, cell growth assay) PMID:34984977
- SPOM_SPNCRNA.965: SPNCRNA.965+ (wild_type, Overexpression, cell growth assay) PMID:34984977
- SPOM_SPNCRNA.996: SPNCRNA.996((-74)-487) (partial_nucleotide_deletion, Overexpression, cell growth assay) PMID:34984977; SPNCRNA.996+ (wild_type, Overexpression, cell growth assay) PMID:34984977
- sqs1: sqs1delta (deletion, cell growth assay) PMID:37787768
- srm1: srm1delta (deletion, cell growth assay) PMID:37787768
- ssp2: ssp2delta (deletion, cell growth assay) PMID:37787768
- ssr3: ssr3delta (deletion, cell growth assay) PMID:37787768
- stc1: stc1delta (deletion, cell growth assay) PMID:37787768
- str1: str1delta (deletion, cell growth assay) PMID:37787768
- sus1: sus1delta (deletion, cell growth assay) PMID:37787768
- svf2: svf2delta (deletion, cell growth assay) PMID:37787768
- svp26: svp26delta (deletion, cell growth assay) PMID:37787768
- swd22: swd22delta (deletion, cell growth assay) PMID:37787768
- syj1: syj1delta (deletion, cell growth assay) PMID:37787768
- syj2: syj2delta (deletion, cell growth assay) PMID:37787768
- syp1: syp1delta (deletion, cell growth assay) PMID:37787768
- tam8: tam8delta (deletion, cell growth assay) PMID:37787768
- tas3: tas3delta (deletion, cell growth assay) PMID:37787768
- tbc13: tbc13delta (deletion, cell growth assay) PMID:37787768
- tcd1: tcd1delta (deletion, cell growth assay) PMID:37787768
- tfb6: tfb6delta (deletion, cell growth assay) PMID:37787768
- tht1: tht1delta (deletion, cell growth assay) PMID:37787768
- tim13: tim13delta (deletion, cell growth assay) PMID:37787768
- tlc4: tlc4delta (deletion, cell growth assay) PMID:37787768
- tls1: tls1delta (deletion, cell growth assay) PMID:37787768
- tma20: tma20delta (deletion, cell growth assay) PMID:37787768
- tma22: tma22delta (deletion, cell growth assay) PMID:37787768
- tom7: tom7delta (deletion, cell growth assay) PMID:37787768
- top1 (DNA topoisomerase I): top1delta (deletion, cell growth assay) PMID:37787768
- tpp1: tpp1delta (deletion, cell growth assay) PMID:37787768
- tps2: tps2delta (deletion, cell growth assay) PMID:37787768
- tre1: tre1delta (deletion, cell growth assay) PMID:37787768
- trm11: trm11delta (deletion, cell growth assay) PMID:37787768
- trm2: trm2delta (deletion, cell growth assay) PMID:37787768
- trm6: trm6delta (deletion, cell growth assay) PMID:37787768
- trm9: trm9delta (deletion, cell growth assay) PMID:37787768
- tsc1: tsc1delta (deletion, cell growth assay) PMID:37787768
- tsc2 (Rheb GAP, tuberin Tsc2): tsc2delta (deletion, cell growth assay) PMID:37787768
- uba2: uba2delta (deletion, cell growth assay) PMID:37787768
- ubc12: ubc12delta (deletion, cell growth assay) PMID:37787768
- ubc16: pex4delta (deletion, cell growth assay) PMID:37787768
- ubp8: ubp8delta (deletion, cell growth assay) PMID:38718864
- ubx4: ubx4delta (deletion, cell growth assay) PMID:37787768
- ucp6: ucp6delta (deletion, cell growth assay) PMID:37787768
- ugp1: ugp1delta (deletion, cell growth assay) PMID:37787768
- urg3 (protein urg3): urg3delta (deletion, cell growth assay) PMID:37787768
- utp16: utp16delta (deletion, cell growth assay) PMID:37787768
- utp20: utp20delta (deletion, cell growth assay) PMID:37787768
- vrp1: vrp1delta (deletion, cell growth assay) PMID:37787768
- vta1: vta1delta (deletion, cell growth assay) PMID:37787768
- wis2: wis2delta (deletion, cell growth assay) PMID:37787768
- xan1: xan1delta (deletion, cell growth assay) PMID:37787768
- xrc4: xrc4delta (deletion, cell growth assay) PMID:37787768
- yhm2: yhm2delta (deletion, cell growth assay) PMID:37787768
- yip3: yip3delta (deletion, cell growth assay) PMID:37787768
- ymc1: ymc1delta (deletion, cell growth assay) PMID:37787768
- ynd1: ynd1delta (deletion, cell growth assay) PMID:37787768
- yop1 (ER membrane protein DP1/Yop1): yop1delta (deletion, cell growth assay) PMID:37787768
- yox1: yox1delta (deletion, cell growth assay) PMID:37787768
- ypa2 (serine/threonine-protein phosphatase 2A activator 2): ypa2delta (deletion, cell growth assay) PMID:37787768
- ypf1: ypf1delta (deletion, cell growth assay) PMID:37787768
- ysp2: ysp2delta (deletion, cell growth assay) PMID:37787768
- zrg17 (Zn(2+) transporter Zrg17): zrg17delta (deletion, cell growth assay) PMID:37787768
- zta1: zta1delta (deletion, cell growth assay) PMID:37787768

Phenotype: resistance to bleomycin
An increased chemical resistance phenotype observed in the vegetative growth phase of the life cycle in which cells grow in the presence of a higher concentration of bleomycin than normal.
Identifier: FYPO:0009031
Synonyms: resistance to bleomycin during vegetative growth; resistant to bleomycin
Parent terms: is a increased resistance to chemical during vegetative growth
